# PF-06737007

Organism: Homo sapiens
Source: Probes & Drugs

Targets (4):
- KCNH2 (potassium voltage-gated channel subfamily H member 2): biochemical pActivity 4.38
- NTRK1 (neurotrophic receptor tyrosine kinase 1): biochemical pActivity 8.59; cellular pActivity 5.11
- NTRK2 (neurotrophic receptor tyrosine kinase 2): cellular pActivity 7.82
- NTRK3 (neurotrophic receptor tyrosine kinase 3): cellular pActivity 8.41
